Disease: macular retinal edema
Species: Drosophila melanogaster
Database: Alliance of Genome Resources disease annotations
Description: Fluid accumulation in the outer layer of the MACULA LUTEA that results from intraocular or systemic insults. It may develop in a diffuse pattern where the macula appears thickened or it may acquire the characteristic petaloid appearance referred to as cystoid macular edema. Although macular edema may be associated with various underlying conditions, it is most commonly seen following intraocular surgery, venous occlusive disease, DIABETIC RETINOPATHY, and posterior segment inflammatory disease. (From Survey of Ophthalmology 2004; 49(5) 470-90)
Identifier: DOID:4449
Synonyms: Central Retinal Edema, Cystoid; Irvine Gass Syndrome; macular edema; macular oedema; macular retinal oedema
Parent terms: is a macular degeneration; is a retinal edema
Evidence codes: IEA electronic annotation

Associated genes (7):
- CG43366 (uncharacterized protein): implicated via orthology, IEA based on SERPINF1 (Hsa)
- fw (furrowed): marker via orthology, IEA based on APOH (Hsa)
- Hasp (Hig-anchoring scaffold protein): marker via orthology, IEA based on APOH (Hsa)
- Nos (Nitric oxide synthase): implicated via orthology, IEA based on NOS3 (Hsa)
- Pvr (PDGF- and VEGF-receptor related): marker via orthology, IEA based on FLT1 (Hsa), KDR (Hsa)
- sima (similar): marker via orthology, IEA based on HIF1A (Hsa)
- Spn85F (Serpin 85F): implicated via orthology, IEA based on SERPINF1 (Hsa)
